Johanson-Blizzard syndrome
Homo sapiens, Orphanet rare diseases and associated genes

Johanson-Blizzard syndrome (JBS) is a multiple congenital anomaly characterized by exocrine pancreatic insufficiency, hypoplasia/aplasia of the nasal alae, hypodontia, sensorineural hearing loss, growth retardation, anal and urogenital malformations, and variable intellectual disability.

Identifier: ORPHA:2315
Parent terms: is a Syndromic anorectal malformation; is a Malformation syndrome with short stature; is a Ectodermal dysplasia syndrome; is a Multiple congenital anomalies/dysmorphic syndrome-intellectual disability; is a Genetic multiple congenital anomalies/dysmorphic syndrome-intellectual disability; is a Disease associated with non-acquired combined pituitary hormone deficiency; is a Syndromic hypothyroidism; is a Genetic malformation syndrome with short stature

Associated genes (1):
- UBR1 (ubiquitin protein ligase E3 component n-recognin 1): disease-causing germline mutation(s) (loss of function), PMID:21931868 PMID:16311597 PMID:23652379
